# Amphetamine Addiction

Organism: Homo sapiens
Source: DisGeNET, all sources
Class: Mental or Behavioral Dysfunction

Score 0.3 or more (75):
DRD3 FOS SLC6A3 ACHE ADORA2A AKT1 AOAH ARRB2 BDNF CDH13 CENPCP1 COMT CYP2D6 CD55 DRD1 DRD2 DRD4 EPHX1 FHIT GABRG2 GDNF GRM2 GSTM1 GSTP1 GSTT1
NRG1 HTR1B HTR3A HTR6 MYO5B NOS1 NPY1R OPRM1 SERPINA5 PDE4B PDE4D PDE6C PDYN PLAT POU5F1 PRKG1 MAP2K5 RELA SLC6A4 SLC6A9 SNCA PRDM2 CUBN LARGE1 PICK1
RAPGEF5 HS3ST4 RALY ZNF423 ASTN2 ACSL6 FKBP15 PSD3 AK5 RGS17 PCOLCE2 CCHCR1 MTARC2 CSMD1 SMYD3 MTARC1 ZNF385D TRPM3 DCSTAMP USP48 PROKR2 SGCZ LINGO2 COL28A1 SH3RF3

Score below 0.1, mostly text-mined (6):
- FOSB (FosB proto-oncogene, AP-1 transcription factor subunit)
- IL1B (interleukin 1 beta)
- IL2 (interleukin 2)
- IL6 (interleukin 6)
- IL10 (interleukin 10)
- NGF (nerve growth factor)

UMLS: C0236804
